Organism: Rattus norvegicus
Source: MSigDB C2, Enrichment Map gene sets
Note: members projected from human orthologs

Genes (34):
Abr Arap1 Arhgap35 Arhgap4 Arhgap5 Arhgap8 Arhgap9 Arhgdia Arhgdib Arhgdig Arhgef1 Arhgef11 Arhgef12 Arhgef15 Arhgef2 Arhgef25 Arhgef28 Arhgef3 Arhgef5 Bcr Cdkn1b Def6 Ect2 Farp1 Mcf2l
Net1 Ngef Ophn1 Rhoa Srgap1 Trio Vav1 Vav2 Vav3

Pathway: PID_RHOA_REG_PATHWAY
